Set: feedback
Species: Homo sapiens
Database: Harmonizome dataset GeneRIF Biological Term Annotations
Set type: biological term
Association: gene-biological term associations from literature-supported statements describing functions of genes
Measurement: association by literature curation

Genes (757):
MAPK3 NEU3 PRKACA EIF4E2 MIR23A GRHL2 IL23A PDE5A SMURF1 FSTL3 PRNP APOA1 RPS13 TLE3 TLR2 IL1B HRH3 NOS2 CDK6 CRTC1 CD274 DDR2 ROCK1 SAC3D1 CDKN1A
MAP3K7 SLA PGR TRB PTF1A CNGA3 PSD SOST SLC9A1 P2RY2 PIAS4 DUOX1 PBK IL31 PAK1 APOH IL6 MIR200B BBC3 LIN28A NPPA ITGB3 HMGB1 SELENOP NCOR2
PRKCA PLD2 MACROD1 TRIB3 TRPC6 PDE3A ERBB2 DUSP1 ICOS HSD17B7 ILK PRKCD CAMP MC2R KIF4A HNF4A NCF1 CPB2 NEWENTRY ERN1 BIRC5 TBXT PKM MIR7-1 MSX1
KLF3 FAS ZMAT3 CHGA MYCN BMP6 SUMO4 MRPL23 PRL ARF1 PECAM1 PDZRN3 ACAP1 EZH2 ROCK2 IRF7 PDLIM2 TXN DIABLO EGR2 MIR18A PITPNM1 TRPV5 LYN IL2
GIT2 ALDH1A3 NEIL1 IFI27 APEX1 UBE2S CD83 SMARCA2 LRRK2 SSTR2 MIR203A RELA TRIM63 MIR183 ACTA1 DLL1 MAP2K5 MAP4K1 SKIL CCL18 MB MIR17HG EGLN3 KLRD1 SIRT4
PPP2R5E CCND1 ULK1 CX3CR1 FLI1 GHRL NEDD4 DOK2 NCF2 H2AX USP28 BARD1 CD14 MIR155 NLRP2 USP7 TBC1D10C GDNF RPS25 RHOG NR1H4 GATA4 CHEK2 GFI1B CCN2
PDCD4 MYC IGF1R XAF1 FLT1 ANKRD11 SOCS2 EAF2 NR4A1 RETN MIR182 ZEB1 BAMBI IL6R ORAI1 MEN1 FST KLRC1 GRIN2B PIAS3 ELF4 LCP2 DUSP6 FRS3 IKBKB
PRDM1 FSHR HCAR3 GRB14 RAC1 AHRR LY6E KRAS FLG MIR1228 ADAM10 TFPI2 PLA2G4A MAP2K1 AVPR2 PML STAT3 ACSL3 RUNX2 VCP ALOX15 ATM HMGCR CDC42 IRS2
RIGI FOXO1 IL23R AVEN TWIST1 MIR199A1 CAGE1 SIVA1 SNCA CDYL KL TRIM32 PTEN MAPK7 ACE ZBTB16 PAWR NLRP3 UBC MAPK1 ADIPOQ HAMP NR1D1 SMAD2 VEGFA
PIP ITGAV STAB2 HSF1 AREG XBP1 EGFR PTPRE NR1H3 INHA ZC3H12D JUN TLR4 LRP5 EGLN1 NUCB1 MIRLET7A1 NEDD9 ORMDL2 CASR INSIG1 TPP1 FCER2 ABL1 PTHLH
MCU ABCB1 CXCL8 GH1 SKI PPIB SOX2 FOSL1 ETS2 MIR1-1 DUSP5 UNC5D EIF4EBP1 YAP1 GP6 RUNX1T1 EFNA1 DRD2 PEBP1 S100B FBXO42 KDR HDAC6 OPTN REPIN1
HLA-G CAAP1 GMPPA NFE2L2 DNAJC3 AP2M1 EWSR1 GCHFR HOXA9 APOE ATMIN UGDH CITED2 EFNB1 CASP8 RPS16 NFATC2 HRG AVP MIR127 ERO1A LOXL4 MAP3K5 PLD1 TMPRSS6
OSCAR GORAB PIK3CG RORA P2RX7 AURKA MIR185 FAF1 ZFYVE26 F2 TP53 NR0B2 RIPK1 IGF2 IRS1 WNT1 PDE8B ATF6 SLC5A1 PSMC3 MIOX PTTG1 F10 CD40LG NRAS
LEP TRPM2 CAV1 TRPC1 ARNT IGFBP4 FKBP5 NAB2 S100A8 ACTN1 P2RY12 DNAJC7 STK11 P2RY11 TP63 EGR1 TNKS PDE4A HIF1A QKI GRK2 RYR1 FAR1 HMOX1 KCNMA1
FMR1 MAPK14 IGFBP6 CORO1A HTR1B RAF1 FGFR2 GBP1 ATF3 FOXO3 MICU1 AJUBA MAPK9 IDE CASP9 SPP1 RACGAP1 CYSLTR2 SP3 OLR1 SKP2 TPT1 TNFSF11 IRF1 HSPA4
PSME3 IL32 AGT CD38 SOCS1 SMAD7 ADAMTS1 REST CYBA SRC ERRFI1 CCL20 ITGA2B KRT14 NAPRT MAPK8 SHC1 PROC S100A9 PLCB3 MIR373 FCGR1A OSBPL1A DYRK1A CTSD
STAT6 MIR125A MAPK8IP1 CDX4 HIC1 CREB1 CDKN1B TEK STAT1 ZEB2 CDKN2C ORMDL3 NOXA1 RHOH NFKB1 CYLD ADCY5 IL17A LILRA4 MUC5AC HNRNPH1 MIR34B ZC3H12A SREBF2 LPA
PAX6 MIR24-1 PTGER3 SMAD1 CARD9 INSR GIT1 MIR142 E2F2 CHUK TRPM6 MTOR HOXA10 NOD1 MMP13 TRPV1 NR3C2 RPS6KB1 MIR181B1 RPL5 BMP2 TNF KISS1 MIR146A LGALS3
MIR221 KIT RHOA ABL2 RPS14 MAP2K6 NR2F2 BRAF PXN CAMKK2 NFE2L1 SOX9 IDO1 SQSTM1 MDM4 HRAS TSG101 TNFSF10 MIR17 PTP4A1 ADRB2 EBF1 RASA1 MIR34A FASN
FZD5 PRKCB HSP90AA1 ADAM17 MIR16-1 CCKBR SOCS3 BCL2L11 STAT5A SMN2 ISL1 FASLG RNASEL ANPEP BACE1 CDK1 MIR1247 NOD2 CYP1A1 ABCA1 KLF11 CDKN2A PLG CYTH2 F11
CASP3 CRH TAB2 MIR222 IL1R1 RPL11 MMP9 PTPRO IRAK1 ESR1 SPN STIM1 WNT4 CYP19A1 CCL2 SCNN1A PTGS2 TNFRSF8 GDI1 SMAD3 AGTR1 MTDH TARDBP AKAP5 ASPN
PRKAB1 MAP3K11 PHEX CSF1 AKT1 MIR9-1 TP73 PLEKHO1 DUSP4 PPARD ARF6 APP OTUD7B ITPR2 IL21 IL1A ARHGEF7 MIR196A2 MYOCD SYK ADORA3 IFNA2 DLG1 DYNLL1 DPAGT1
LEF1 BCL2 CRTC2 LRRC32 HSD11B1 MIR20A GATA3 PTPN11 PTK2 BST2 ENPP2 CD5 IL10 MIR200C CIP2A RUNX1 TAC3 NPC1 VAV1 LGMN LRIG1 PIP5K1C RAC2 FGF21 IL17RD
WNT3A MST1 CCND3 AURKB NGF GBA1 ORMDL1 IGF1 CFTR SMAD9 NEDD4L LRRK1 ADCY6 EDN1 BMI1 CRP ELANE MET RPL23 RIPK2 MIR96 RCAN1 ETS1 FOS RBM38
ZAP70 EIF2S1 CSNK2A1 NOS3 SLC6A4 PIK3CA TNIP3 PHLPP1 LDLR NOTCH1 SMAD6 ADORA2A PPP2CA HSD11B2 MCL1 CTNNB1 INHBA MYB IGFBP2 PER3 EAF1 SPRY1 DIO2 ITGA5 EGR3
MIF MVK PDIA2 CXCL10 APOB UBE2I TNFRSF12A DIO1 SERPINE1 SMAD5 STIM2 KLF13 FOXP3 GAB1 CBX2 WNT2 E2F3 FGF19 SGPL1 BACH1 TXNIP RCHY1 ARG2 IL13 MIR122
FGF4 BCL2L1 FGFR4 PYY E2F1 GCM1 CD40 MIR21 LHB MIR27A PROX1 TRAF6 BSG SCN5A VASH1 DDB2 NFATC1 CIITA SOCS4 THBS1 MDM2 PTPA CUX1 NR3C1 ALOX15B
BRCA1 MIR15A FRS2 FGF2 EDNRA RND3 SLC25A5 TERT POU5F1 KAT2B CST3 DCUN1D1 CD44 PIN1 ICAM1 GSK3B PLK2 SIRT1 EPHA2 SFN NLRP7 NMI MIR145 PPP2R5C HGF
MIR193A LRP6 SLC10A1 CSNK1E AGTR2 APBB1IP TAF6 WNT10B YY1 CYP7A1 SCGB1A1 EBNA1BP2 FOXO4 IFNG SNAI1 KLB MAP2K3 DAZ1 TGFB1 RELB KLF4 SOS1 DKK1 ICOSLG DOK1
KCNA1 MIR206 CILP NLRP10 SLC10A2 PPARG TNFSF13B PNPLA2 EIF4E SP1 MBD2 SREBF1 IL4 IRF4 NCOA3 SRR CDC25A SPRY2 RGS2 COMT TRAFD1 RNF114 ALOX5 LCK FBN1
UBE2B GSK3A F5 HSPA5 AR GLI1 SHH
